Organism: Xenopus laevis
Source: Gene Ontology annotations
Aspect: biological process
Evidence codes: IGI genetic interaction; ISS sequence or structural similarity

Genes annotated directly (5):
- myod1.S (myogenic differentiation 1 S homeolog): acts upstream of or within, IGI with fgf4.L PMID:11880340
- ndnf.L (neuron-derived neurotrophic factor L homeolog): acts upstream of or within, ISS
- tbxt.S (T-box transcription factor T S homeolog): acts upstream of or within, IGI with fgf4.L PMID:11880340
- zfp36l2.L (ZFP36 ring finger protein-like 2 L homeolog): acts upstream of or within, ISS
- zfp36l2.S (ZFP36 ring finger protein-like 2 S homeolog): acts upstream of or within, ISS

Further genes annotated to more specific terms (24):
ag1.S, fgf1.L, fgf2.L, fgf3.L, fgf8.L, fgf9.S, fgfr1.L, fgfr2.L, fgfr2.S, fgfr3.L, fgfr3.S, fgfr4.L, fgfr4.S, flrt3.S, pax3.L, pax3.S, pax7.L, pax7.S, pnhd.L, pqbp1.L, ralb.L, ralb.S, shcbp1.L, shcbp1.S

GO term: cellular response to fibroblast growth factor stimulus
Any process that results in a change in state or activity of a cell (in terms of movement, secretion, enzyme production, gene expression, etc.) as a result of an fibroblast growth factor stimulus.
Identifier: GO:0044344
Synonyms: cellular response to FGF stimulus
Parent terms: is a cellular response to growth factor stimulus; is a response to fibroblast growth factor
Child terms with annotated genes: fibroblast growth factor receptor signaling pathway (24)
